# PAX7 (paired box 7)

Organism: Homo sapiens
Source: TransmiR v3, ChIP-seq

Level 1: binding at a predicted promoter (2):
hsa-mir-12136 hsa-mir-5188

Level 2: binding at a promoter supported by high-throughput data (1):
hsa-mir-4485
